Organism: Homo sapiens
Source: ChEA3 tissue library, upper GI
Content: genes co-expressed with the factor in samples of this tissue

Co-expressed genes (300):
NOS1, NPY, TBX3, VIP, CRABP1, MAP1B, RP3-422G23.4, GAL, PTPRR, ENC1, CARTPT, HOXD4, NDRG4, NEFL, NCOA7, GNAO1, NGB, MAP2, ATP6V1G2, TMEFF2, PRPH, DNER, MAPT, RET, TMEM108,
ARPP21, BAALC, DPYSL3, TAGLN3, JPH4, UNC13A, HS6ST3, PENK, DOK6, GAP43, NAP1L5, RTN3P1, DACT1, CRMP1, DUTP3, RHOT1P3, OR14C36, SIRPD, PRDX2P1, FIMP1, KATNAL1, KIF26B, MAPK8IP1, GCNT1P3, SCN2A,
AC006994.3, CHGB, NCAM1, PCDHA3, CHRNA3, CTD-3105H18.4, GNG8, RUNDC3B, CITED1, AMER2, MSH4, HSPA8P18, HAND2, DRGX, ELAVL4, SLC1A2, TMEM196, CHODL, ELOVL2, RP11-420J11.1, PLPP4, NRG3, KRT18P17, PGM2L1, ASL,
ENHO, THSD7A, PHOX2B, SLC25A4, ENO2, SCG3, LTK, PCSK2, L1CAM, UCHL1, MAP7D2, RBM24, OGFOD1P1, SYNGR3, MEGF11, C8orf89, ANK2, GRK3, GNG2, DNAJC6, LRRN3, KIF26A, MSI2, UBE2QL1, SEZ6L2,
IQSEC3, TUBB2A, RP1-281H8.3, SLC8A3, FNBP1L, CDH12, IFIT1B, DCX, STMN2, SLIT1, TMEM255A, ATP1A3, BEX4, APLP1, PTPMT1, GARNL3, LIX1, SYT4, RTN1, RIMBP2, SCG2, PCDHAC2, CH25H, SORCS1, CNGB1,
SCGN, SYBU, CALM2, PRLHR, CAMKV, TMEM121B, CORO2B, PPP1R1A, BRSK1, CDH2, PCDH15, DPYSL5, UNC5D, SYT3, KIF5A, RP11-462D18.2, RPS4XP6, TRIM67, LRRC8B, PCBP3, KIF3A, OLFM2, CLASP2, NRXN1, FGF1,
MAB21L1, OSTN, RAB3B, GPR68, TUBB3, ELAVL3, CHST8, MLLT11, CAGE1, GABRB3, DIRAS3, ACHE, ATCAY, BNIP3P33, DPF3, FRRS1L, SETP2, TUBB2B, RP11-408E1.1, ZDHHC22, CHRM3, PTP4A3, KIT, SCN3B, NKAIN1,
ZNF155, BEX2, C14orf132, STX7, CCNI, CAMTA1, ASB12, SCN11A, DLL3, TCEAL2, SYT7, GARIN6, NSG1, SNRPN, MAPK10, CCDC184, KIAA1549, CEND1, TUBA1A, MAP1LC3A, AP000662.9, TMPOP2, MAPK8IP2, PPARGC1A, ODAD4,
MAP6, MTMR9, CUX2, YWHAH, KIF21A, PHYHIPL, UNC5A, SLAIN1, FTOP1, MKX, XCL1, SLC23A1, DRC5, FRMD3, TMEM255B, VAMP2, BEX1, PTGER3, SEZ6L, KIFAP3, INA, SUMO1, EIF1B, CAP2, CHL1,
RAB6B, NEFM, FRG1KP, C19orf12, PRKCQ, ARC, NCAM2, RP11-829H16.2, LRRTM2, ATG5, RUFY3, GRIA2, CEP15, HOXD3, SCN9A, SCN8A, NME1, DYNC1LI1, KCNK10, RNF157, PIWIL3, NPM1P37, CACNA1E, TBCB, CALM1,
MICOS10, GRIK1, ATXN10, TRPC6P1, RPH3A, SNX19P1, RP1-6P5.2, OR8C1P, OR5AO1P, VPS33B, FXYD6, FBXW12, RP11-763B22.11, PALM2AKAP2, EXOC6, ABHD17AP5, CCDC178, RP11-556G22.1, ANKRD26P2, RP11-541M12.3, ACTR3BP3, CNR1, SRGAP3, ATP5F1E, GLRA2,
PDC, MT1HL1, NOL4L, VGLL2, RGS11, LONRF2, AKR1C4, DEPDC4, KIF5C, SMIM29, OBSCN-AS1, CD200, TMOD2, CH17-472G23.1, FAM131C, BMERB1, CAMK4, SNAP91, ST13P11, NDUFA5, GAREM1, RP11-323I15.3, NALF1, STMN1, TLX2

Transcription factor: ETV1 (ETS variant transcription factor 1)
